Organism: Danio rerio
Source: Gene Ontology annotations
Aspect: biological process
Evidence codes: IBA biological aspect of ancestor

Genes annotated directly (1):
- mzt1 (mitotic spindle organizing protein 1): involved in, IBA

GO term: microtubule nucleation by interphase microtubule organizing center
The 'de novo' formation of a microtubule by the interphase microtubule organizing center during interphase, the stage of cell cycle between successive rounds of chromosome segregation.
Identifier: GO:0051415
Synonyms: IMTOC-mediated microtubule nucleation during interphase; interphase microtubule nucleation by interphase microtubule organising centre; interphase microtubule nucleation by interphase microtubule organizing center; interphase microtubule organizing center-mediated microtubule nucleation during interphase; microtubule nucleation during interphase by IMTOC; microtubule nucleation during interphase by interphase microtubule organizing center
Parent terms: is a microtubule nucleation by microtubule organizing center
